Disease: congenital muscular dystrophy-dystroglycanopathy type A1
Species: Danio rerio
Database: Alliance of Genome Resources disease annotations
Description: A congenital muscular dystrophy-dystroglycanopathy type A that has material basis in homozygous or compound heterozygous mutation in POMT1 on 9q34.13.
Identifier: DOID:0111237
Synonyms: cerebroocular dysplasia-muscular dystrophy syndrome; COD-MD syndrome; congenital muscular dystrophy dystroglycanopathy with brain and eye anomalies, type A1; HARD syndrome; hydrocephalus, agyria, and retinal dysplasia; MDDGA1
Parent terms: is a congenital muscular dystrophy-dystroglycanopathy type A
Evidence codes: IEA electronic annotation

Associated genes (1):
- pomt1 (protein-O-mannosyltransferase 1): implicated via orthology, IEA based on POMT1 (Hsa), rt (Dme)
